Organism: Homo sapiens
Source: DGIdb

Targets (5):
- XIAP (X-linked inhibitor of apoptosis): inhibitor; GuideToPharmacology, TALC
- BIRC6 (baculoviral IAP repeat containing 6): inhibitor; TALC
- BIRC2 (baculoviral IAP repeat containing 2): inhibitor; GuideToPharmacology, TALC
- BIRC3 (baculoviral IAP repeat containing 3): inhibitor; TALC
- NAIP (NLR family apoptosis inhibitory protein): inhibitor; TALC

Compound: LCL161
